# MP:0010579 increased heart left ventricle size

Organism: Mus musculus
Source: Enrichr library MGI Mammalian Phenotype 2017
Set type: genes associated with a phenotype

Genes (14):
- Adam17 (a disintegrin and metallopeptidase domain 17)
- Ldb3 (LIM domain binding 3)
- Hspb8 (heat shock protein family B (small) member 8)
- Baz1b (bromodomain adjacent to zinc finger domain, 1B)
- Ttn (titin)
- Trpm2 (transient receptor potential cation channel, subfamily M, member 2)
- Pdlim5 (PDZ and LIM domain 5)
- Snrk (SNF related kinase)
- Alpk3 (alpha-kinase 3)
- Ndufs6 (NADH:ubiquinone oxidoreductase core subunit S6)
- Cnot3 (CCR4-NOT transcription complex, subunit 3)
- Raf1 (Raf1 proto-oncogene, serine/threonine kinase)
- Myl2 (myosin, light polypeptide 2, regulatory, cardiac, slow)
- Nexn (nexilin)
